Set: TG(24:1(15Z)/20:2n6/22:2(13Z,16Z))
Species: Homo sapiens
Database: Harmonizome dataset HMDB Metabolites of Enzymes
Link: http://www.hmdb.ca/metabolites/HMDB52195
Set type: metabolite
Association: protein-metabolite associations by manual literature curation
Measurement: association by literature curation

Genes (34):
- P4HB (prolyl 4-hydroxylase subunit beta)
- LIPC (lipase C, hepatic type)
- LIPA (lipase A, lysosomal acid type)
- APOC3 (apolipoprotein C3)
- MOGAT2 (monoacylglycerol O-acyltransferase 2)
- MOGAT3 (monoacylglycerol O-acyltransferase 3)
- MTTP (microsomal triglyceride transfer protein)
- PNPLA3 (patatin like domain 3, 1-acylglycerol-3-phosphate O-acyltransferase)
- PNLIP (pancreatic lipase)
- CPT1B (carnitine palmitoyltransferase 1B)
- CPT1A (carnitine palmitoyltransferase 1A)
- PNPLA4 (patatin like domain 4, phospholipase and triacylglycerol lipase)
- APOA1 (apolipoprotein A1)
- DGAT2 (diacylglycerol O-acyltransferase 2)
- LPL (lipoprotein lipase)
- CEL (carboxyl ester lipase)
- MGLL (monoglyceride lipase)
- SLC27A1 (solute carrier family 27 member 1)
- APOB (apolipoprotein B)
- PLB1 (phospholipase B1)
- DGAT1 (diacylglycerol O-acyltransferase 1)
- APOA5 (apolipoprotein A5)
- PNLIPRP1 (pancreatic lipase related protein 1)
- CPT2 (carnitine palmitoyltransferase 2)
- CD36 (CD36 molecule (CD36 blood group))
- LIPG (lipase G, endothelial type)
- APOE (apolipoprotein E)
- MOGAT1 (monoacylglycerol O-acyltransferase 1)
- LIPF (lipase F, gastric type)
- CETP (cholesteryl ester transfer protein)
- APOA4 (apolipoprotein A4)
- CES1 (carboxylesterase 1)
- LIPE (lipase E, hormone sensitive type)
- PNLIPRP2 (pancreatic lipase related protein 2 (gene/pseudogene))
